Organism: Homo sapiens
Source: ChEA3 tissue library, colon
Content: genes co-expressed with the factor in samples of this tissue

Co-expressed genes (300):
EDAR, SLC1A5, NDP, KRT71, ABTB3, PRR20A, PRR20B, PRR20D, PRR20E, PRR20C, SLC7A8, BMP7, AXIN2, ZC3H11B, KRT74, EDARADD, ASB4, NANOS1, NSMF, KRT81, STRA6, KRT5, OXR1, CYTH3, KRT23,
CST9, WNT6, CXXC5, SLC48A1, APCDD1, SMCO2, RASL10B, DOK7, TSPEAR, ETV3, FGF3, CHST11, NSMAF, CALHM3, FOXL2, PASD1, ANGEL1, PRR18, BAMBI, ZNRF3, OSBPL3, DGCR5, CDK15, GTF2IP5, ANLN,
PPFIBP1, FAM169A, TBXT, AC093616.4, RP11-19J5.1, MIR1915HG, SLC16A6, EGFR, NOTUM, TMIE, DUXAP2, SUSD4, KRT85, SCML1, GLI3, MINDY2, LRP8, ENPP7P9, METTL9, MRPS36P5, CTDSPL, SEPTIN4, AC007326.9, ID2, KRT16,
LRRC37A16P, RAD21L1, SP5, LGALS8, GPR15, DBF4, EN2, PSMC2, GNAT3, RNF216, SMKR1, NAPG, KCNB2, PRKAR1B, LIMS4, TSPAN33, ANXA8, CBR3, GJA3, ARL4C, TRPV2, GPR55, CLSTN2, IFNWP19, UXS1,
GPER1, AOPEP, CD36, IFNA1, P2RX6P, RHEB, MSX2, CD226, CRYGN, AC000095.9, OTOP1, S100A2, CLPB, PRDM12, TMEM243, CUL1, BMAL2, ETV5, FAIM, IGSF9B, H2AC11, AIF1L, KLK7, RBP1, KCNJ5,
ADRA2C, GTF2I, KDELR3, PALS2, DAMA-236L13.19, H2BC12L, ZBTB33, H2BC12, ZDHHC4, ATP6V0E2, NGFR, JAKMIP3, CD8B2, MANBA, CDKN3, H4C3, EIF5A2, BTG4, RP11-342M1.7, KRT86, CR392000.1, PDGFA, FAM43B, CCDC187, USP28,
RP11-565H13.3, POLA2, NIN, SPTB, CKMT2, IGFL2, MCUB, FOXRED2, PDE4B, RINT1, RCN1, H2BC15, RP11-659P15.2, HSF2BP, LYRM1, STOX1, H2BP1, TGM2, RPS4X, AC009502.1, ISM1, BLVRA, NKX2-5, ZBTB1, HIP1,
TANC1, FOXQ1, RAP1AP, ANXA8L1, RP11-496I2.5, RPL38P4, SYK, MELK, RP11-271K11.1, S100A5, IL17RD, TNNC1, AC108868.3, H2BC27P, GABPB1, TMX1, MAGEB6, GSX1, COL9A3, CNPY1, TOP3A, RP11-119J18.1, RASGRF1, FAM53A, SUZ12,
INHA, TXLNA, HOXB2, ENO1P1, NFE2L3, IGFL3, RP11-1378G18.1, GRHL3, NELL2, DPY19L1P2, SLC2A3, DSTYK, TDP1, MSX1, LRRC37A15P, PFN2, TUBBP5, NEK9, UROC1, NAT16, RP11-73M18.2, FBXW11, S100A4, GLS2, ZBTB46,
FGF20, CASS4, ALK, PLOD3, ERV3-1, IL10, RP11-667F9.1, PDE4D, SRGAP2, CLPSL2, GALNT9, CD109, AC090018.1, TP53TG3D, NDC80, ST7, KAZALD1, FBXO21, MSH2, PPP2R5C, DCAF4, APEX2, RHEBL1, KIAA1586, FAM201B,
IFNA13, WDR91, PPME1, H1-4, ZNF385A, C2orf69, AC025335.1, MRPS6, RP11-736N17.11, XXYLT1, PHTF2, RP11-632K20.2, RP11-60C6.5, PSMC1, ANKRD31, QNG1, GNG10, REST, RPL29P12, CENPA, PTPRU, VSNL1, MBOAT2, SLC35E4, EPHA1,
NUP42, RNF216P1, BRF1, DHX36, LANCL1, RABGEF1, XPOTP1, MYO5A, CST2, ADORA1, UNC119, PCNAP3, KRT8P46, CDHR3, FECH, BCL7A, MT4, RHOT1, H2AC12, DCUN1D3, MNAT1, PMS2, AD000091.3, XXBAC-BPG32J3.20, H2BC6

Transcription factor: RUNX2 (RUNX family transcription factor 2)
